GO term: beta-glucosidase activity
Species: Canis lupus familiaris
Database: Gene Ontology annotations
Description: Catalysis of the hydrolysis of terminal, non-reducing beta-D-glucose residues with release of beta-D-glucose.
Identifier: GO:0008422
Synonyms: beta-D-glucosidase activity; beta-glucoside glucohydrolase activity
Parent terms: is a glucosidase activity
Child terms with annotated genes: steryl-beta-glucosidase activity (2)
Aspect: molecular function
Evidence codes: IBA biological aspect of ancestor; IEA electronic annotation

Genes annotated directly (5):
- LCT (lactase): enables, IBA; IEA
- GBA1 (glucosylceramidase beta 1): enables, IEA
- LCTL (lactase like): enables, IEA
- GBA2 (glucosylceramidase beta 2): enables, IBA; IEA
- GBA3 (glucosylceramidase beta 3): enables, IEA; IBA
